Organism: Danio rerio
Source: ZFIN single-gene phenotypes, by affected structure or process
Aspect: biological process

Genes whose perturbation gives this phenotype (39):
- acsl4a (acyl-CoA synthetase long chain family member 4a): (disrupted) WT + MO2-acsl4a ZDB-PUB-140210-23; (disrupted) WT + MO1-acsl4a ZDB-PUB-140210-23
- acvr1l (activin A receptor, type 1 like): (disrupted) acvr1l<tm110b/tm110b> ZDB-PUB-091101-15
- aida (axin interactor, dorsalization associated): (disrupted) WT + MO1-aida ZDB-PUB-070813-12
- bmp2b (bone morphogenetic protein 2b): (disrupted) bmp2b<tc300a/tc300a> ZDB-PUB-011217-14
- bmp7a (bone morphogenetic protein 7a): (disrupted) bmp7a<ty68a/ty68a> ZDB-PUB-011217-14; (disrupted) bmp7a<zf3598/zf3598> ZDB-PUB-220405-18
- bmpr1aa (bone morphogenetic protein receptor type 1Aa): (disrupted) bmpr1aa<hu4087/hu4087> ZDB-PUB-111025-3
- cav1 (caveolin 1): (disrupted) AB + MO6-cav1 ZDB-PUB-100511-22; (disrupted) AB + MO5-cav1 ZDB-PUB-100511-22
- ccdc136b (coiled-coil domain containing 136b): (decreased occurrence) TU + MO1-ccdc136b ZDB-PUB-160802-6
- chrd (chordin): (disrupted) chrd<tm84/tm84> ZDB-PUB-970210-8; (disrupted) WT + MO1-chrd ZDB-PUB-080212-1; (disrupted) chrd<tt250/tt250> ZDB-PUB-970210-8; 2 more
- chrdl2 (chordin like 2): (disrupted) WT + MO2-chrdl2 ZDB-PUB-100317-27
- ctnnb2 (catenin, beta 2): (disrupted) WT + MO3-ctnnb2 ZDB-PUB-070813-12
- ctsba (cathepsin Ba): (decreased occurrence) ctsba<p24bdth/+> (TL) ZDB-PUB-160220-5
- eve1 (even-skipped-like1): (disrupted) TL + MO1-eve1 ZDB-PUB-101027-3; (process quality) TL + MO1-eve1 ZDB-PUB-101027-3
- fbxl15 (F-box and leucine rich repeat protein 15): (disrupted) TU + MO1-fbxl15 ZDB-PUB-110524-36; (disrupted) TU + MO1-fbxl15 + MO5-tp53 ZDB-PUB-110524-36
- fcho1 (FCH and mu domain containing endocytic adaptor 1): (disrupted) AB + MO1-fcho1 ZDB-PUB-120410-13
- foxo3b (forkhead box O3b): (disrupted) AB + MO1-foxo3b ZDB-PUB-110920-27
- grip2a (glutamate receptor interacting protein 2a): (disrupted) grip2a<t2800> ZDB-PUB-050913-5
- igf2a (insulin like growth factor 2a): (disrupted) AB + MO1-igf2a ZDB-PUB-090921-16
- igf2b (insulin like growth factor 2b): (disrupted) AB + MO3-igf2b ZDB-PUB-090921-16
- ipo8 (importin 8): (decreased process quality) ipo8<idv8/idv8> (TU) ZDB-PUB-210520-9
- kif5ba (kinesin family member 5B, a): (decreased process quality) kif5ba<ae11/ae11> (AB) ZDB-PUB-150809-7; (decreased process quality) kif5ba<ae12/ae12> (AB) ZDB-PUB-150809-7; (decreased process quality) kif5ba<ae11/+>; kif5ba<ae12/+> (AB) ZDB-PUB-150809-7
- map2k4a (mitogen-activated protein kinase kinase 4a): (disrupted) WT + MO1-map2k4a ZDB-PUB-070813-12
- mapk8b (mitogen-activated protein kinase 8b): (disrupted) WT + MO1-mapk8b ZDB-PUB-070813-12
- marchf5 (membrane-associated ring finger (C3HC4) 5): (disrupted) WT + MO1-marchf5 ZDB-PUB-200108-24
- med15 (mediator complex subunit 15): (disrupted) AB + MO1-med15 ZDB-PUB-070122-23
- meis1b (Meis homeobox 1 b): (disrupted) AB + MO1-meis1b ZDB-PUB-100910-18
- nup54 (nucleoporin 54): (process quality) AB + MO1-nup54 ZDB-PUB-150122-7
- nup62l (nucleoporin 62 like): (process quality) AB + MO2-nup62l ZDB-PUB-150122-7
- piwil2 (piwi-like RNA-mediated gene silencing 2): (process quality) AB + MO1-piwil2 ZDB-PUB-110609-33
- pou5f3 (POU domain, class 5, transcription factor 3): (disrupted) pou5f3<hi349Tg/hi349Tg> ZDB-PUB-060616-57
- prdm1a (PR domain containing 1a, with ZNF domain): (disrupted) WT + MO1-prdm1a ZDB-PUB-050104-8
- smad5 (SMAD family member 5): (process quality) WT + MO1-smad5 ZDB-PUB-140410-10; (disrupted) AB + MO3-smad5 ZDB-PUB-100910-18
- szl (sizzled): (disrupted) szl<tm305/tm305> ZDB-PUB-970210-8; (disrupted) szl<tz209/tz209> ZDB-PUB-970210-8
- tdgf1 (teratocarcinoma-derived growth factor 1): (disrupted) tdgf1<tz257/tz257> ZDB-PUB-110609-58; (disrupted) tdgf1<tz257/tz257> ZDB-PUB-070601-1
- tob1a (transducer of ERBB2, 1a): (disrupted) TU + MO1-tob1a ZDB-PUB-070601-1
- tsc22d3 (TSC22 domain family, member 3): (process quality) AB + MO1-tsc22d3 ZDB-PUB-130610-58
- zeb2b (zinc finger E-box binding homeobox 2b): (disrupted) WT + MO1-zeb2b ZDB-PUB-080327-2; (disrupted) WT + MO2-zeb2b ZDB-PUB-080327-2
- zmat2 (zinc finger, matrin-type 2): (disrupted) WT + MO2-zmat2 + MO3-zmat2 ZDB-PUB-200422-26
- zmiz2 (zinc finger, MIZ-type containing 2): (process quality) WT + MO1-zmiz2 ZDB-PUB-150429-15

Further genes annotated to more specific terms (15):
smo, evx2, six2a, prdm12b, bmp4, evx1, sox19b, eif4a3, gli3, rest, mib1, net1, admp, apc, boc

Phenotype: dorsal/ventral pattern formation
The regionalization process in which the areas along the dorsal/ventral axis are established that will lead to differences in cell differentiation. The dorsal/ventral axis is defined by a line that runs orthogonal to both the anterior/posterior and left/right axes. The dorsal end is defined by the upper or back side of an organism. The ventral end is defined by the lower or front side of an organism.
Identifier: GO:0009953
Synonyms: dorsal-ventral pattern formation; dorsoventral pattern formation
Parent terms: is a regionalization
Child terms with annotated genes: dorsal/ventral axis specification (8); spinal cord dorsal/ventral patterning (6); forebrain dorsal/ventral pattern formation (2); dorsal/ventral neural tube patterning (1); determination of dorsal/ventral asymmetry (2); determination of ventral identity (2)
